Transcription factor: ST18 (ST18 C2H2C-type zinc finger transcription factor)
Species: Homo sapiens
Database: ChEA3 tissue library, skin
Content: genes co-expressed with the factor in samples of this tissue

Co-expressed genes (300):
ADGRD2, CEACAM22P, IZUMO2, NLRP12, MORN3, SLC26A8, CTRC, CTC-281F24.3, HAMP, MRPS17P1, NPFFR1, FCAR, ZNF556, TCF23, CA5A, CTD-2521M24.4, ZNF713, AP006285.1, AP006285.2, MEFV, ABHD1, RP11-624J6.2, ASB18, AC110926.4, ZNF554,
IL12RB1, RP11-586D19.1, TSLIG3C, ATP1A4, CYP1A2, FRRS1L, BEND2, FFAR4, PDCD6IPP2, SPIB, C5AR2, SCIMP, TMEM213, YWHAQP5, PDE4C, PRR19, PTCHD1, RP11-44F14.1, WNT9B, BCL2L15, STMND1, NCMAP, DAND5, AC009967.3, PPP5D1P,
CLNK, AC016712.1, RP11-346I3.2, NMNAT1, SAG, F2RL3, ZNF382, MOBP, TMEM105, SLC19A3, C2orf92, TLCD3B, PSPN, RP11-307A17.2, RP11-169L17.3, TPTE2P2, ZBTB8B, OR51E2, RP11-124D2.7, KIF6, WDR97, PLEKHD1, RP11-566K19.12, PTGES3L, PDZD7,
SPMIP5, MSANTD1, MYT1L, VSIG1, CIBAR1P2, POLN, DIRAS2, AGXT, TMEM266, ZNF169, USHBP1, CDC20B, KIR3DX1, CCDC198, TERB1, LINC03042, RASGRP3, EXD1, ZNF829, LGSN, WDR31, RP5-1000K24.2, VENTXP4, DNAJC5B, RP11-15G8.1,
ANKRD62, HMGB1P8, CRX, RP11-1016B18.1, DGKB, CYP3A43, RBM22P2, TMEM145, ZNF785, ZNF716, RPS6P20, ZNF793, CATSPERG, PKD1L2, HMGB1P39, RHBG, SVOP, AC074019.2, NUGGC, SULT2A1, GEMIN6, RP11-58E21.1, GFI1B, CABP4, DACT3,
ARL11, ZIM3, FBXW10, SLC11A1, RP1-217P22.2, AC073065.3, ZNF665, SYT5, RP11-77H9.1, ZNF383, ZNF674, CHRNA7, ADAM29, AC156455.2, PRAM1, CFAP92, SMIM31, IYD, KCNG4, IZUMO1, SCN3B, SLC13A5, TMPRSS11BNL, SRARP, LILRB1,
TMEM78, GOLGA6L22, TLR10, ACBD7, CMB9-22P13.1, MTFMT, RP11-809N15.3, OLA1P2, PABIR3, FAM9C, MTCO1P25, ART4, CREG2, KCNK3, RPLP0P2, C2orf81, CDH7, SLC52A1, BNIP3P37, KCTD19, SPACA6, AC111200.2, RP11-270M14.1, CTB-134H23.3, TRIM58,
AARD, TRIM73, CFAP97D1, SYCP1, RP11-153I24.5, RPL29P25, CD22, ZNF774, C8orf34, BNIP3P28, SLC36A2, ZNF396, TMC2, SLC28A2, C5AR1, GUSBP5, HRH4, RP11-339B9.1, PRR27, MDS2, RP11-231P20.2, ABCC6, ZIK1P1, C1orf167, CTCFL,
AC005176.2, CTC-539A10.7, CHST6, RP11-1348G14.1, CASP16P, LRRC74B, LRRD1, HCAR1, SV2C, MRLN, SPIRE2, ZNF620, FCRL2, ANXA13, MTND4P30, CCNB3P1, PRND, TRPM6, CFAP74, LILRA2, CYP17A1, HAP1, STRC, FAM227A, CD300LG,
NIBAN3, CDH18, RP11-347C12.3, OTOA, EFCAB12, TBC1D27P, RP11-551L14.4, GTF2IRD2, COL28A1, ZNF835, ZBTB8A, UNC13C, SEPTIN14, PNLIPRP1, FFAR2, CATIP, CCDC62, CDH17, KLF2P4, RIMS2, NYAP2, ONECUT3, FBXL18, RP5-1198O20.5, GALR1,
LY9, ATP6V0D2, PRSS40A, ZNF843, KCNE1, TRPM8, FAM221A, FAM153CP, KCNC2, AP4S1, SIGLEC11, FRMPD3, NMUR1, SPATA6L, RGR, SLC47A1, MYCBPAP, SEC14L4, FLJ42102, A1BG, AGMAT, GPR82, LILRA6, RP11-2I17.1, ABCC13,
SLC7A9, POU5F1B, FAM186A, GP2, LRMDA, RP11-583F2.1, ADH4, GRM6, TMPRSS12, AL353898.1, RP11-229P13.2, DRAXIN, MCF2L2, NKAP, PCDHGA8, SLC19A4P, KLB, ACOXL, ELOCP33, UPB1, LINC02898, SLC5A5, FAM74A4, C2orf80, RP1-274L7.4
